increased prostate gland adenocarcinoma incidence
Mus musculus, Mouse Genome Informatics, Mammalian Phenotype annotations of single-gene genotypes

higher than normal incidence of a malignant neoplasm arising from prostate tissue

Identifier: MP:0009220
Parent terms: is a increased adenocarcinoma incidence; is a increased prostate gland tumor incidence

Genes whose perturbation gives this phenotype (2):
- Acp3 (acid phosphatase 3): Acp3<tm1Pivi>/Acp3<tm1Pivi> PMID:24039861
- Msmb (beta-microseminoprotein): Msmb<tm1Xuan>/Msmb<tm1Xuan> PMID:15674347
